Aristolochic Acids
Homo sapiens, Harmonizome dataset CTD Gene-Chemical Interactions

Link: http://ctdbase.org/detail.go?type=chem&acc=D034341
Set type: chemical
Association: gene-chemical associations by manual literature curation
Measurement: association by literature curation

Genes (12):
ACTA2, BMP7, CASP3, CCL2, CDH1, MMP9, SLC22A2, SLC22A4, SLC22A5, SLC22A8, TGFB1, TNF
